Gene list: CTV1DM
Species: Homo sapiens
Database: Harmonizome dataset DepMap CRISPR Gene Dependency
Description: Adult T-Cell Leukemia/Lymphoma cell line (Cancer Dependency Map)
Link: https://depmap.org/portal/cell_line/ACH-001737
Set type: cell line
Association: gene-cell line associations by sensitivity of cell line to gene knockdown
Measurement: relative cell proliferation

Genes (2999):
F2RL2, GSTK1, PINLYP, BCL6B, ROBO3, RGS12, PPID, DYNLT2, LCK, USP43, FUOM, STING1, RAET1E, PRR5L, SLC75A1, LGALS8, RGS18, GALNT12, LRRC47, PM20D2, IL17REL, RETREG2, MXD1, TMEM245, UST,
CYP11B2, ACER2, TTC9, DOK2, C3orf80, IFITM1, COTL1, KIF3C, BTN3A1, EFCAB9, OCEL1, MAGEE1, TSPYL4, PLAGL1, TMEM268, RNF144A, NPTXR, RAB39B, IDS, HOXB4, LGMN, RDH14, ZDHHC9, DHRS7, CPEB2,
ABI3, HPS6, ACYP2, C21orf58, MRFAP1L1, JAM3, TMEM154, SRD5A1, ATXN7L1, KLHDC2, PHLDA1, TMEM186, RAB33A, EPM2A, JPT2, GFOD1, CYBRD1, CCDC110, GPA33, NUDT1, SNPH, CA5B, LIME1, PAXX, RNF150,
USP2, ASB9, SHPK, NLRP6, VIPR2, TMEM215, IRAK1BP1, IFT43, GPR15, MSRB2, DBT, KLLN, TMEM250, CARMIL1, ISOC1, MFSD8, S1PR4, MTURN, ADAM8, IL27RA, PHPT1, DOK4, UHMK1, CPA2, CHKB,
TMEM170A, SMIM18, RABL6, BLID, G6PC3, RBP5, TRDMT1, SLC16A13, EAF2, KCNK3, ANKFN1, C1RL, EFCAB14, IGSF22, GRIA3, RANGRF, H4C13, KRTAP12-3, DPYD, HSDL2, QDPR, ANKS1B, OPRL1, NME7, RBP1,
UBD, SNX33, THAP2, KIAA1549, XPA, TDRD3, GSTO1, CEP78, MEGF9, CENPV, MOAP1, BLOC1S4, FYRD1, CDO1, RHOBTB2, BAIAP2L1, PACSIN1, KRTAP20-3, SLN, SOX12, KLHL17, ADM2, CCDC34, AP3B2, ZFYVE1,
PURA, TMEM135, TSPAN15, VASN, ARHGEF39, ST8SIA6, WDR90, OGN, RIMKLA, EGFL8, CLEC16A, MCUR1, EMILIN2, PTPN21, DNAAF4, SLC18B1, DFFA, ZNF750, ZDHHC22, SLC27A2, UBR1, ALOXE3, TMEM163, TMEM59, LIAT1,
JAKMIP3, LRRC58, NOCT, SPRY1, IL15RA, LGALSL, VEGFA, SLC25A43, UBQLN2, CD38, TOMM40L, HOXB7, CLIC2, C1QL1, OPTC, BDH1, HDGFL3, TXLNG, TCEANC, CNOT6, DLX2, APBB3, MKKS, WBP2, UFSP1,
LRRC75A, ZNF518B, IFT25, ETFA, FPGT, NDP, CDKN1B, ASIC4, MAGEH1, SMPD2, CHAC2, NRARP, IRAK2, CRACR2B, HSPB3, CCNJL, TARBP1, ETHE1, CXXC4, PPP1R18, GIMAP4, ARV1, FASTKD3, WDR45B, ESRRB,
CD33, FPR3, PIMREG, CD96, SIRT5, IFITM5, CELF2, GRK3, SCTR, TTC33, HSPBAP1, CCNG1, ULK1, CGRRF1, GOPC, C8orf82, MAPK12, VAX2, CEP72, PARD6A, HTRA3, LORICRIN, OFD1, FHL3, ADAM20,
GRPEL2, TPP2, SLC12A3, OR51A4, MUC1, SLC10A3, SPHK1, USP4, ADCY10, C2orf72, BCO2, PUDP, TLL2, GK5, SCAPER, ARHGDIG, CDK5RAP1, PLN, TP53INP2, GDPD1, IFT54, GABRR1, GRIA1, MSANTD2, DESI1,
FAM180A, TMEM43, ABHD14A, EMILIN3, SYCE3, ZNF728, SLC26A1, BCKDHB, FAM221B, PRXL2C, USP51, ENDOV, DHX32, LBH, CHPF, PRKCH, CHPT1, GGCT, MSH5, DAPK1, BLOC1S2, FGF17, TBX21, GPR137B, TARS3,
HSPG2, PNKD, FAM24B, LYPLAL1, NHERF1, C1QL3, NID1, AUH, ZSCAN25, FAM9C, P2RX4, SIGLEC6, NUDT15, TDRD5, ADCK2, DAGLA, LGALS1, OR5M3, KBTBD6, DEFB132, RETREG1, NECTIN3, BBS10, AMDHD2, ERICH6,
SRA1, YBX3, FBXO36, ING4, AKIP1, NPR3, NCR2, ATP13A2, CD68, HMGCL, TNFRSF18, SHFL, MAGED2, TRAF3IP2, NT5DC1, STX8, SPATA33, VASH2, SWSAP1, TUBB6, ME2, ABR, DAW1, PSMA8, GABBR1,
KRTAP16-1, IRF7, ANGPT1, NOG, RNF19B, PLOD3, MRS2, CHRDL2, BEAN1, CLSTN3, FGF22, TMC6, BLOC1S1, TJP2, KLK11, ZNF346, NAT9, TRAPPC6B, FAM20C, LBR, PLAAT2, MPND, CD83, IRX3, TGFB1,
VSIR, CRIM1, PDE3A, LY96, SERINC3, FAM217A, DUSP18, DNPH1, FAM174A, NETO1, KIAA0586, OPN4, ANKRD24, NUDT7, PRMT2IP, HES4, OBSCN, TAP1, NDUFV3, SUMF1, HACD2, DOCK9, TIGD2, PCOLCE, CCDC185,
RASGRF1, MMP9, SEC31B, FGA, FHIP1B, USP40, TMPRSS5, CKMT2, CTBS, C9orf43, NIBAN3, AMMECR1, SLC6A14, CACHD1, KATNIP, TNFSF9, ADORA2A, ALKBH5, ZNF326, CSPP1, PRX, CYP4V2, TMEM64, TAPBP, TMEM145,
MYBPC1, LRCH3, RAET1L, RCHY1, AP3S2, CAMK2G, HPS3, BTN1A1, PRDX4, RALGAPA2, LCMT2, IFT56, DEAF1, NID2, CHIC1, SH3BGRL, SYNGR1, METTL26, MTAP, PLD1, SPIN3, TENM1, PDF, CLCN1, AQP3,
UMODL1, PTGES2, DTNBP1, FMC1, IL15, SLC5A10, CHAC1, NNT, CACUL1, IRF2BPL, BRCC3, ST18, SPNS2, SLAMF6, DXO, P2RY10, HHIP, TNFSF15, ZSWIM7, CLIC1, KPRP, TPM1, ABHD1, CCSER2, MYO18B,
MYOF, CLIC3, XCR1, PDLIM5, RMDN1, CLTRN, H4C8, CHST2, TEX11, SLC2A9, RASGRP1, SLC35F6, ZNF521, XKR7, PLXND1, KLHL28, ARL6, TRIM36, GNRH2, PTGER3, GID4, SLC10A6, PITX3, COL6A1, FAS,
PPARD, GSC, COL18A1, AKAP19, PLD2, FAM76B, IZUMO4, SPAG8, POFUT1, ASAP3, FKBP5, SLC9A3, VCPKMT, TXNDC11, ADGRE1, STIM2, ART1, WDR17, OVCA2, APOBEC1, M6PR, EPHB1, ATP5MC3, MRAS, DRP2,
SFRP2, NDUFA12, RAB5A, DNAJC1, STAG3, PXYLP1, CSTB, CDC37L1, CCR10, MRM1, TMEM141, TMEM18, OARD1, TNNI3, REX1BD, DCAF8L2, TTC39A, DPH7, GOLGB1, ATCAY, CRISPLD1, UGT2A1, CREBL2, NKG7, RAB4A,
ARFGEF3, HOXB8, CALML5, COL9A3, ZC3H12C, GUF1, EFCAB12, ARSA, STRIP2, TMBIM4, NEK9, CEP20, RILPL2, ZNF48, PTPN13, EFCAB7, LIMD1, HOXD4, NPTX2, SLC27A5, LRRC61, HSPBP1, APOBR, C1orf116, KRTAP6-2,
EFCAB11, ABI2, KIF1C, SNRK, TMEM106A, REXO4, EID1, CLCA1, CERK, LETMD1, B4GALT1, TMX1, SYTL4, PRKCQ, TRAPPC10, CTSE, H3C12, ADGRG5, SHROOM4, PPM1L, CAPN7, DRC10, FNDC11, GMCL1, PHAF1,
SCN8A, CPZ, NEU4, UBP1, KRT5, RHPN2, STRA6, PRRT2, PABPC4, FZD9, TMEM260, TMCO4, ADD2, HES5, DBNDD1, H3C2, USF3, PAPLN, ZZEF1, APOM, FBXO2, HFM1, GYPA, HSPA12B, ARHGEF33,
ENKD1, TSPAN3, FRG1, MRI1, FASLG, SBF2, PITX2, GSX1, VMAC, EYA3, AKAP12, PRKACB, ADARB1, ZC3H12B, USP53, SFXN5, CEP76, LXN, GRIN2D, ZFAND1, SNX1, KHDRBS3, TMEM44, NTM, CTSO,
PNLIP, LGALS2, ABHD17C, RUSF1, P3H4, TSPYL1, WEE2, PLA2G6, NAT2, SLC25A27, APOBEC3D, SERPING1, CSNK2A2, FAM107A, B4GALNT3, NEIL3, MOB2, ZNF282, MTHFS, MGME1, ABHD3, RAB15, MORC4, LRP2, DEFB131A,
COQ9, ANKRD42, PGM2, TMEM117, TMEM214, VWC2L, MAP3K20, NPY5R, PPM1J, DPY19L3, GIPC1, ETS1, CCL20, PGAM5, CRTAP, KLK7, C16orf96, NLRP10, DNAH9, PYCR2, COL4A6, MEA1, PCMTD1, MAP3K8, ARHGEF10,
TATDN2, CFAP184, ACTRT3, PHKA1, RENBP, HOXB9, PMP22, SAXO6, DYNLT1, DUSP3, COX6B2, CEP170, GSTP1, LYSMD2, SP140L, HINT1, ERAP2, TNC, MYEOV, COA8, FAT1, PRRC2B, HRAS, PHGR1, VPS33B,
ZNF276, CCR5, ANGEL2, MAGEB18, ZKSCAN3, PLPP2, HLA-G, CHRNE, ILDR1, SIMC1, P4HTM, NHLRC1, PDHX, ZNF580, APPL2, TKFC, PIWIL3, SCGN, HSD17B14, GAP43, MCRIP2, NUDT9, ZNF853, SLC9D1, TSPAN7,
APPBP2, LENG9, RELL2, ZDHHC23, PREP, TPD52, PXMP2, CCDC66, SPAG4, FOXD2, TIMP2, EPM2AIP1, SAMTOR, GPR101, C17orf107, CBR4, BOLL, DMRTA1, FAXDC2, RPS6KA2, AMACR, NAGPA, GLCCI1, PLCL1, SHISA9,
SLC19A1, SPATA4, IDNK, PDLIM1, CREB3L2, ADPGK, NME3, RIN3, KIAA1210, TNK1, DGKE, GJC3, TRIP11, FTL, LRRC41, NLRX1, PGAP1, ZNF174, PHLDA3, LRP2BP, ZNF69, TRMT61B, CYP26C1, HM13, TRIM8,
POLD4, ZNF768, CARNS1, ARMCX1, RASA1, ZMYND15, LYG2, MRNIP, TMEM102, ARHGEF15, SCARF1, PCSK7, HP1BP3, PSCA, ITGAL, RASA2, AIG1, SLC8B1, GPANK1, EPS8L1, LMNTD2, STX2, MORC3, OR52L1, ITGA4,
TTPAL, TEX38, MAP3K6, EML6, CERCAM, PPP1R3C, SRXN1, PSMB10, PRPS1L1, MTERF2, HEXB, AKAIN1, COPS9, STMN4, NDUFA7, SRR, UGT1A5, ABHD6, TOP3B, GJD3, CDC20B, CDR2, HSD17B2, ANXA2R, TMEM212,
SAT1, ERGIC3, ZNF114, EEF1AKMT4, SLC35A4, PHYKPL, CENPB, TRIM63, ZBTB45, IMPA2, MS4A6E, EFHC2, TMEM205, MISO1, LKAAEAR1, FGR, OR8G5, TMEM256, MYO1F, ZNF585A, AURKC, PDCD2L, ST8SIA4, DHRS4, TRPM4,
DUSP1, THBS1, EMC10, BORCS8, TCEA1, RB1, PLAU, RFXAP, WDFY2, ARHGAP8, EDAR, ACBD3, DBF4B, BRI3BP, ZBTB33, R3HDM4, ACOT11, C9orf50, RTL3, NYX, TBXT, RASSF1, EPS8L2, SESN1, ZNF211,
SIGLEC10, CYB5D1, DCTPP1, NCLN, TG, CALHM2, ADAM15, BICD1, TXLNA, FGFBP3, AKAP4, ADPRS, ASZ1, S100A16, SAMD11, RAB8B, ATG4D, FBXO25, GPR132, METTL21C, DNMBP, ACTN2, NT5C2, ZNG1A, KCNU1,
FGFBP1, CHCHD10, GRIA4, B4GALT6, RSPH3, LMCD1, SFTPC, MYPOP, HPCA, GFI1, RNASE6, DBP, BCKDHA, HDHD3, CRYGS, TYW5, DOCK8, NUDT22, PANK2, POF1B, ABHD5, LRPAP1, MANBA, DHRS1, UPRT,
FAM131B, MINPP1, OR1L6, PTRHD1, CPNE5, STUM, GPR18, CFAP418, RNF139, BHLHE23, CDKN2D, IKBKE, HEBP2, ZFP62, FKBP7, BMP10, POFUT4, RGN, PID1, ANKEF1, CCDC142, OGFOD2, DALRD3, NINJ1, LEPROT,
ANOS1, CLMB, LAP3, ARL6IP1, APOC3, NOL3, SLC39A6, MICAL2, HLA-A, EMC9, ABCB11, SLC67A2, LAG3, PYCARD, WDR76, FAM120C, PAX4, FAM47C, SMARCD2, PGBD4, PDE7B, OR52N4, NRXN3, ITGB6, KLRG1,
IDH2, SOCS4, RABAC1, RIMKLB, RNF215, HCRT, H3C3, C17orf78, SLC22A1, STX10, SERPINF1, CCDC171, ITSN1, POC5, LHX4, RAP2A, CLDN23, KCNJ4, EPHB2, QPCTL, ZBTB21, AKR7A2, PNMA1, BTG1, RAVER1,
LRWD1, CERS6, FAM43B, GORASP1, SHOC1, LOXL1, RRAGB, DIABLO, PUS1, HES1, HAVCR2, LRRC1, LCA5, CNGA4, ADAMTS4, HSD11B2, AOPEP, SIAE, NOTCH3, RAPGEF5, TNFRSF6B, RGS2, CASK, NR6A1, HOXA11,
PTPN3, PIK3C2B, ZNF763, NLGN4X, CYP1B1, TMEM9B, VPS26B, MAP3K5, LAMB2, TRADD, ELL3, NPHS1, ERCC6L2, ATP1A3, POMT1, DTD1, FUT4, CLMP, PATE1, VIPR1, TYW2, TMEM38A, UQCC4, SELENOS, FUNDC2,
NT5C, PHRF1, ZNF451, MEP1B, HIRIP3, LPIN3, CHM, ANKRD13D, PCGF6, FBXW10B, CHRND, SYNJ2BP, ITPKA, OR5M10, ANGPTL6, EML2, ALKBH7, SLC7A14, TP53INP1, TEKT5, TCFL5, PSMB9, SCIMP, NLN, KLHL36,
GCFC2, HTR1D, AKR1D1, ULBP2, BNIP3, ELSPBP1, RAI1, SCNN1B, VPS37D, FPR2, PRKCB, SELENOO, RAI14, ZBTB4, KPLCE, CD164, CA7, ZNF449, RNF34, FAM186A, TSPYL6, TSTD1, PAQR3, DYRK1B, LGALS3BP,
BDKRB2, HTR2B, ZNF44, B3GALT1, CYP2J2, PEX7, GLO1, ZACN, CIMAP2, GRXCR2, PATZ1, MIMS2, DLX1, SAMD15, SLC36A4, TUBB1, CHURC1, RWDD3, RBM20, ACOT13, CHST7, SLC66A2, PHLPP1, ALDH5A1, OR56B1,
CCT8L2, KRTAP23-1, DIP2C, TMEM266, GREM2, OR1I1, TMEM207, IGSF6, CCDC27, H4C4, FLT4, UBTD2, CTSD, PRDM7, SLFN13, GNG10, EFCAB6, MBLAC1, LACTB, FBXO44, TGOLN2, OR52W1, DHX40, DELE1, IFNGR2,
ARMC8, ANP32B, UBASH3A, CCDC184, QTRT1, CDSN, METTL2B, CFAP58, RNASE10, PCGF2, PCMTD2, PTGES, POLDIP3, SLC35F2, TMEM33, EEF1AKMT2, RNF11, ST7, ALDH8A1, FAIM, DMRT1, LRP4, RITA1, ACRV1, ABCG4,
KLHDC7A, PRMT8, S100P, GNG3, CST2, MAPK9, NOVA1, NUP62CL, DUSP19, TMEM151B, SPAG16, CPT1C, RAB27B, CHRNA9, ZNF317, KLHL15, NRL, TMEM51, TTC3, CDC42SE2, HYAL2, CPT1A, MYDGF, BOD1, GPATCH3,
TNFRSF4, CCDC85B, MBD2, NCOA3, SLC11A2, SACK1E, CHRAC1, EYA4, KCNJ8, CHML, IL4, EIF4EBP1, AGRN, TTC9C, GYS1, ALKBH4, ENTPD4, FAM219B, PGAP3, H3C7, CALHM6, NLRP3, CCDC62, FAM186B, AK7,
UNG, MGAT2, HROB, NSMF, C11orf71, FBXL16, HES3, KCNIP1, PTK6, GAB2, PSMD9, DUSP14, TMEM255B, CD3D, GPC1, L3MBTL1, HNRNPLL, UBXN2B, NPPA, DGKB, CD52, CPPED1, ZNF235, ACOT9, CHST4,
CUBN, FST, SPOCK3, SNX25, SLC25A11, GALK1, GPLD1, RAB23, ZMYND10, GOLGA2, TRIM41, CNTN6, SLC4A1AP, H2BC10, C18orf54, DNAJC25, MAS1, S1PR1, AFAP1L1, RAP2C, GUCY2C, WDR5B, ZNF879, OTUD3, C2CD2L,
CDK5, LYVE1, CACNA1C, AHCYL2, P2RY13, NPBWR2, TRMT1L, CLPTM1L, OAS2, NAV1, IP6K3, IGFBP7, TAF4B, KDELR1, HECW1, IER3, PAK3, RAB3D, CPXM2, P2RX3, GRM4, MAPDA, SLF2, RRAS, SLC38A6,
PRPF40B, TMOD3, DDX50, SYT16, C6orf120, MKS1, ITLN1, TUSC2, BTBD10, ZFP57, TFPT, ACY1, GARNL3, STAB2, PLXNC1, OR4C6, CLDN25, APRT, SPINK4, OR56B4, TMEFF1, UBAC2, ZNF140, ASCL5, MEX3A,
ARFGAP2, HELQ, MGAT4A, CMC2, TAC4, CCN6, LETM2, PIGM, ASTN2, HDHD2, APEX1, UNC5A, NPPB, TAS2R38, MYO1D, ART3, ITM2A, SLC5A7, FBXO21, PPP4R3B, KLF9, PEX19, PTPN18, DYNLT3, CLN5,
TEKT2, TERF2IP, TLR9, TMPRSS3, RAET1G, FAM161A, C19orf81, ZNF157, PPP2R3A, MTNR1A, DOCK4, DTX3L, APOBEC3B, SLC38A8, PSMB8, EIF4G3, CDH6, CLCN2, IQGAP2, SYNPO2L, ZBTB37, ZNF10, ZNF729, KLHL31, KLRF1,
RDH5, SFT2D2, FILIP1, SPATA2L, ADGRD1, OXLD1, POLL, SMO, HES7, HOMEZ, SMPD1, CDHR4, ADORA2B, KRT1, B3GAT2, APOBEC3C, BCL9L, MOSMO, HLA-DOB, SERPINH1, MRC1, ETV2, GRAMD1B, TNRC6C, STK3,
HKDC1, PCMT1, ARMCX3, C16orf95, CYLC2, SLC16A3, POC1B, CPLX4, SMYD2, FAM120B, ARHGEF19, OR5H2, CYP4F3, MOSPD1, H4C3, USP20, ANKIB1, CATSPER3, MORN1, GXYLT2, FASTK, FBN3, MUC6, EXPH5, DCXR,
ACOT8, SNX32, FBXL6, PDE3B, TMEM107, LYPD3, MCHR2, CCDC126, SERINC5, ANKRD33B, GPAM, CYRIB, SUGCT, RNF44, CABCOCO1, GADD45G, SNX18, EDN1, TBC1D13, NAB1, FCER1G, CAPN5, FBXO48, KLK13, MFSD1,
ACMSD, EFHD2, SLC33A2, BIRC7, RFX3, BMAL1, H3C1, CMTM8, APLP1, SAP30L, TMEM45B, LILRB3, CATSPERG, TRIM52, DAG1, AGRP, MBOAT1, ERC2, SLC71A2, GPX7, ZNF551, CTXN1, TTPA, CRACD, MAZ,
PHETA2, MCCD1, ZNF714, PTPRT, MORN3, OR4P4, CUL9, ZDHHC2, TLE3, CAVIN4, NCF1, ZNF524, TRIM9, CACNA1H, GPR157, ZCCHC4, GSPT2, SPEF1, ACAD8, PEBP4, TIMM21, HDIP1, MBD4, KIFC3, ZNF787,
GCM2, TSHR, STC2, SDF2L1, RET, PODN, CARD18, MBNL2, CD63, NANOS1, CD84, TOMM7, FKBP4, KHNYN, GRK6, ST8SIA1, MTRES1, AP4E1, MYO5B, PRKAB1, AADACL4, CCDC160, CISD3, TCEANC2, C16orf86,
CHP2, CDK2AP2, DTNA, DFFB, MPG, TMEM53, STK39, CELA1, SEZ6L2, ERLIN2, HACE1, OTC, TMEM167B, SBSPON, CYBA, TMEM169, SLC19A2, KLHL27, GHR, CDKL1, STK32C, SOCS1, GLIPR1L1, P3H1, EML4,
SGTB, SAYSD1, CYP4X1, PNPLA3, ASTN1, FAM169A, ARL6IP5, GDF11, SERPINB8, GRAMD2A, INPP5B, ELF4, CCDC71L, CCDC24, SLC27A6, GALNT4, NDUFS6, FBXO43, GPX3, CXCR4, REPS1, ARL5B, PRAF2, GIMAP5, MICAL1,
RPL22L1, IMPG2, SNX22, SEMA6B, FAM174C, PCGF5, LTN1, RELCH, TPST2, TALDO1, RNF17, FBXL2, AP4B1, NUB1, ANP32E, MAGEC3, KCNG4, SPMIP3, ZNF700, FA2H, RPRD1A, ZNF557, OAZ2, RAB37, GCHFR,
SBSN, MT1X, TMEM97, MLN, LIMK1, HPSE, CCDC122, SHCBP1L, ACADSB, TNRC6A, SELENOH, CCNG2, SLC25A22, METRNL, ISM2, SIPA1L2, MRTFB, LMAN2L, NSDHL, DNAJC30, SLCO2B1, RBL2, CLDN20, SIT1, DZIP1L,
PLEKHG6, CITED1, SH3BP5, MAP7, C8orf34, MFHAS1, DRAM2, TLCD3A, SLC6A16, METTL21A, MUC4, ENGASE, PGRMC2, ZDHHC13, ING5, BTN2A1, ZNF8, VSTM1, MZB1, MYOM1, NKAIN4, ELMO1, ADCYAP1R1, ADGRL2, PRSS38,
ADAM22, ANKRD62, RABEP2, CLDN19, TPH1, SLC29A4, C11orf58, OSBPL5, EPSTI1, SUMO3, H3C4, SLC1A7, RIPK4, ZNF93, KCNJ11, ZIM2, PIGN, XCL1, FGL2, RAB31, PIP4P1, PPP4R3A, FRMD6, DEFB135, B4GALT3,
CAMK4, NEDD4, SEC22A, UCKL1, SLFN12L, LMOD2, PPIL6, ZBTB44, THAP8, C5orf22, ELOVL4, PGBDF, SKAP1, PLEKHA7, ZNF446, NLGN1, AGXT, RNF26, C17orf75, ANKMY1, DBN1, NAPRT, IFI44L, SETX, JARID2,
TGDS, INPP4B, CADM2, EFNA3, GBP2, CSNK1A1L, KCTD13, H4C7, LTF, GABARAP, MTMR10, DDB2, LIMS2, OR5D18, CST5, MAP3K11, DKK3, NGEF, METTL23, DCST2, ATP5MK, OR4D2, EPHA2, EID2B, DKK1,
VWA3A, SLC30A5, MIEN1, SNX14, SLCO6A1, ASB6, HERC5, FAM194C, USF1, FXYD2, BST2, CLEC4F, SPO11, LGI3, BCL2L11, EIF4EBP2, CXorf58, SLCO2A1, SERINC4, FAM3D, BAG2, ZNF133, GJB5, CCDC120, CD3E,
MYSM1, KIFC2, TSLIG3C, SARAF, PPP2CB, PRUNE2, KLKB1, E2F4, SLC32A1, NTPCR, RTKN2, CD69, NRP1, PDGFA, EDARADD, FAM76A, WNT3, SLC66A3, PRF1, POLM, CPNE6, CXCR3, NUDT17, FAM78B, HBQ1,
SIK2, QRFPR, SLC2A6, SLC24A3, MEI1, EXTL1, RP1L1, TACC2, CSAG1, PLEKHF2, CYP20A1, ENDOD1, AP1S1, TBC1D22B, ZNF18, SYPL1, ZNF445, MUC7, SCO1, CLEC7A, PHKB, TMED5, ERN2, MAP3K3, EMC8,
ARL4C, RNF103, CHRDL1, HBP1, RPS6KA4, TRMT10B, MZF1, IMMP1L, SNX5, TST, HOMER1, SPMIP5, INKA1, NT5DC3, FAM153A, STEAP2, MTUS1, OR8B12, H3C10, BCAP29, SLC27A1, KCTD12, YPEL2, SCARB1, HID1,
NCKAP5, HNRNPAB, CP, MS4A10, CAPN3, LAMP5, SPNS1, TNS2, SRSF12, ZNF790, ARL15, BCAS4, DCAF8, ZP1, FAM171B, C9orf152, AGTR2, RNF32, ZNF814, TSPAN33, DYNAP, C10orf90, CA11, ABCC4, IL18,
ZNF623, NAGLU, MKRN3, CELF5, CENPX, SIGMAR1, MMP26, ITPR1, RXFP3, USB1, STARD4, DMAC2L, SLC16A2, CBX5, LIN7C, TRPC1, CDH13, GABRQ, FCGRT, NRG2, SPATA7, ZNF469, SPSB4, ASB13, CYP2F1,
ADRA1D, MYH14, HSD17B11, LAMA3, TMTC2, NPFFR1, PGLS, HDAC5, GPR34, H4C16, HIGD1C, STAMBPL1, CACNA2D1, C2CD3, OLFML3, DOCK11, CYP11A1, IFT70B, LRRC17, IGF1, LYRM2, FZD6, MFSD11, NMB, FLOT1,
TRMO, LMO4, ZNF530, GNG8, B3GALT2, MARCHF9, CARTPT, NR2F6, DUSP9, BTBD17, STAT5A, IWS1, RTL4, SLC38A12, SDF2, FRMPD2, SMG8, ITM2B, RBM12B, SLC25A10, PYROXD2, CD247, BLOC1S3, MANBAL, STK17B,
SLC27A4, SLC4A5, FOXK2, CPNE3, PPM1M, EFCAB5, SMIM24, FGF9, COMMD8, POGLUT3, FNDC10, DNAH10, KLK15, LIN9, ATF6, ABCC1, RIMS1, PROX2, PIGY, GLRB, MAP3K10, FOXS1, IQSEC1, CRYGA, RAB11A,
FAM219A, TOR1AIP1, EDN2, LAMTOR5, EPB41L4B, EEF1AKMT3, CITED2, SHE, FJX1, SUV39H2, SNX19, FAM234A, GOLM1, AP1G2, ALOX15, FGD5, CAVIN2, PIGS, HLA-E, CPT1B, UBE4A, TYMP, ITGB7, EEF1E1, LAMA5,
NFIL3, ISG15, PNRC1, FSCN1, PPP1R14A, ZNF248, RSBN1, PRKCA, RUNX1, GCH1, PTBP3, ICAM4, ECE1, TNFRSF21, RPUSD3, ARHGAP25, STX17, NEK8, CTSV, ACSS1, KCTD2, RGL2, TSC22D4, C22orf39, VCF1,
SPRY4, TMEM65, C1QTNF4, MMP23B, ANTKMT, CARD6, FLT3, CFAP119, NCK1, NXT2, SLC1A2, AAMDC, XKRX, GALNT14, RHEX, PAIP1, PARM1, GDF5, PPP1R3D, NLRP1, AK3, GON7, SPTA1, ZNF587, ABCD3,
SMIM15, CRADD, SPRED1, L3MBTL2, THAP3, DLC1, C21orf91, TMEM192, RIPPLY3, KLHDC1, TARBP2, ARMC10, FLNA, GPR146, PDCD4, PGLYRP2, TLR3, IFITM2, ASPNAT, RAB3A, CDR2L, RNFT1, JMJD7, MYO1B, TH,
DLAT, C22orf31, FAM124B, PARP12, TMED7, CHD5, HCST, SFXN4, TXLNB, ANO1, PIWIL4, RNF214, DCP1B, KCNV2, IBSP, MACC1, KICS2, MT1A, COQ3, FAM216A, SLC6A20, SCLY, SAMSN1, CFH, VAMP2,
IFI6, RSPH1, GZMA, ENDOG, RNF130, GNB3, LAYN, CSMD1, PTPRM, PAFAH2, DYNLL2, HEATR4, VLDLR, DTWD2, FBLN1, MITD1, OXNAD1, TMTC3, METTL13, AP1M2, PANX1, MSRA, ZNF660, CBY3, ZNF747,
MARCHF6, MINDY4, TNFSF8, PICK1, GPR62, RAB33B, MCF2L, ARPC5, DYRK3, FLT1, DHRS9, ZNF324, PODXL, TTC38, SGK1, PLB1, RHOF, LDHC, CHRNA10, HSPB1, B9D2, ADCY9, ZNF513, UBXN10, MPV17L2,
CCDC33, THUMPD2, MAST1, CCDC81, JPH1, NOTCH1, SRGAP1, ZIC5, PPP1R3E, NENF, STXBP5, ORAI2, KIAA1328, ZNF181, AGFG1, NLRP11, NDST3, PTPN7, PRSS37, KLHL11, IQCC, FTCD, GLMP, CNTN1, TSHZ3,
PLEKHA4, SOS1, CDC50A, TBC1D10B, EVX1, ANKS3, CFAP141, ATG3, SPACA9, ITGA6, CCN3, SETD3, GLB1L3, CCDC71, BEX4, FDX1, TAS2R3, MEOX1, ATXN3L, SSH2, MAP4K3, YWHAG, ARSL, MPLKIP, ZNF696,
DEGS1, STRADA, CCM2, CACNA1I, SOAT2, CETN3, IGFLR1, MRFAP1, PPP1R27, SUCLG2, FBXL13, ALPG, REM1, ANXA11, MCIDAS, YY2, GABRD, DIPK1A, OPN3, DEPDC1B, NPRL2, C9orf40, IGSF3, PRAP1, ITLN2,
SYN1, DUSP8, TTC13, SCD5, MFAP4, FAM89A, GABRB1, ARAP2, PRKAB2, GFOD2, CCDC136, TAGLN, SMLR1, RFTN2, ALPL, NOS1, CRYBA2, TMSB15A, TATDN3, ARL4D, PCDHA13, FHIT, GJC2, OAS1, CAPN12,
GPD2, PARPBP, OR4K17, TK1, OR4B1, FREM3, SBF1, SNAP29, MYOM2, TMED9, MYCBPAP, ELF5, SLC13A5, SLC12A5, RHBDF1, FEM1C, ITK, ZDHHC7, CLDN2, NBEAL2, CACNB4, STH, OBSL1, PALS2, MAT2B,
ZP3, PHKG2, MVB12A, CLDND1, RHBDD2, IL2, F2R, ANKHD1, MB21D2, GOLGA3, MCU, CSF1, PIWIL2, CNIH4, GPR137, P4HA1, PKP4, VGLL4, TMEM223, SERP1, SNAP91, DPEP1, STEAP1B, ANKFY1, STK17A,
TTLL7, ATP5MC1, DRGX, SLC61A1, TRAPPC9, NKX2-3, LRRC57, HNRNPR, CDC50B, MMEL1, PRPSAP2, RABEP1, C1orf94, AP2A2, PFN2, SYT1, ZNF746, SIGLEC9, CRTAC1, CDON, ZNF583, RSAD1, SLC4A9, SIRT7, CMTM4,
PSME4, AHRR, SGPP1, ATAD2B, ZNF438, ZSCAN2, TBC1D4, RILP, ULBP3, SPANXN5, STT3B, NISCH, GORASP2, PNLDC1, DLGAP4, SPRY2, KHDC4, LCORL, HSPA6, CFAP36, OR10J1, TRPM2, NICOL1, PTGFR, SLC25A18,
RUNX2, FADD, EMID1, MEIS1, ATP8A1, HPX, FLAD1, LRRIQ3, ESYT1, PACS1, ZXDC, TIMP1, TCTN2, FBXW5, SPATA25, TUSC3, PNMA5, BDNF, GLOD4, COQ10A, CASP6, SCRN3, RD3L, HNRNPDL, PEX13,
PON1, PKIB, RPUSD1, MARCKS, SIRPG, BAZ1A, AQP11, POU4F3, NEU1, BRI3, CYB5D2, ACADVL, RCAN1, TMIE, PRKAA1, MDP1, CDH8, SOCS3, AP1G1, INPP1, PSD, AFAP1L2, GOLM2, BCO1, PPDPF,
DNAH14, ITPKC, HSD11B1L, MID2, SYT8, SLC9A6, UBE2E1, ZDHHC14, PAIP2, PSMC3IP, PDE6D, H2AC25, CDKN2AIP, F11, ZNF843, SECISBP2L, AFF2, GLB1, CAT, FAM8A1, SAR1B, BMP15, MTX3, ARHGAP10, SELENOW,
NME4, ANKZF1, TOGARAM2, MXRA7, FXYD1, WSB1, CA8, SLCO1B1, SNRPN, OR1N2, NTMT2, C16orf46, FANCF, KATNAL1, PJA2, MAN2B2, SCAND1, CIC, DNER, HECTD3, DNAJB5, SPINK13, RECQL, DDX60L, PRSS27,
BDKRB1, MOV10L1, OR10R2, RAP2B, TAOK1, TGFBRAP1, TIPE2, KIF3B, TMEM242, RMND5A, NCOA2, NFKBIE, AEBP2, N4BP2L2, TFEB, OR9I1, FSD1, CEACAM5, FBXO22, SH3PXD2B, NR1H3, SMAD9, FPR1, C1orf35, PLAC1,
MOSPD2, ZNF566, YAF2, CES5A, PTPDC1, ZBED8L, GASK1A, MEFV, FBXW9, OR51G2, FSCB, UNC119, CLPX, ECHDC2, ST6GAL1, SERPINA12, MTMR8, PURG, MT1G, HEXA, CCT6B, CASTOR1, H2AC8, IRAK3, DCAF17,
NDUFS3, LRTM1, SLC22A7, BTG2, CEBPA, ADAMTSL1, BPIFB1, MAMDC4, PTGFRN, NCK2, PCDHA12, DECR1, RABGAP1, SPSB3, TMEM239, MICALL2, PYURF, RALGPS1, TCTA, TUBA1A, PJVK, CBLC, SLC20A2, TMEM144, CKS2,
ZNF519, KLK12, STAT5B, SAMD10, ARPP19, IHH, SYTL3, CPNE9, RASSF3, ING2, ZFP36, H2BC7, TCF7L2, ITGA7, CETN2, RLN2, ICA1, PCDHA3, STX12, VWC2, MXRA8, PCED1B, PPL, ZNF564, PBDC1,
ATP1B3, RAB11FIP1, BBX, DCDC1, OR2T4, HACD3, GLTP, DUOX2, WASHC3, ARHGAP21, OMA1, APOL5, MINDY3, GAA, YPEL3, JMY, TWF2, GDF9, LSM14B, GSG1L, HDAC7, ZNF549, TRIM27, SERF2, MANF,
NUFIP2, BCDIN3D, SPN, ANXA6, PAGE4, ZSCAN16, LSS, URGCP, CCKBR, SMCO1, CCER1, DEFB128, PPCS, VPS9D1, VSX1, TOR1A, MS4A7, HAGHL, TFPI2, DGKH, MFSD2A, GRIN1, OPRK1, PLP2, BATF,
INCA1, LDAF1, ITPRID2, ARMH2, ANKDD1B, MYCN, KCNH3, DNAAF6, CFAP276, TM6SF2, DHX58, MPZ, DNM3, DIAPH3, NEU3, AK9, TREML1, MANEA, TCHH, H2BC3, PTGS1, WDR44, CABLES1, ARL8B, SAT2,
TMEM91, MYL7, INHBC, PPARA, TTC22, PKHD1L1, POLH, STXBP5L, ACD, NOVA2, TSGA10, UCHL5, KRT39, GAL3ST2, PAAF1, MX1, SLC9A5, PSAP, CATSPERE, COIL, PARD6G, TREX1, RGS4, ATRAID, SLC12A6,
MYB, MEST, VKORC1, YWHAH, LRRC40, SPTB, CDK20, FBXO15, DGLUCY, C17orf58, HERC6, SLITRK5, USP32, TMEM87B, ODF4, CDHR5, ARID5B, ZNF511, FAR1, HADHA, ICMT, R3HCC1L, GPX1, OIT3, PITPNM3,
SIGIRR, PTN, UBQLN1, HACL1, FLACC1, SLC35E4, INPP5F, PLEKHH2, PARD3B, CDADC1, F7, CTSC, SUFU, SAMD12, RELT, BCORL1, CYP2S1, PI4K2A, ZNF185, EDA2R, SLA, ADNP2, FOXO3, SYNGR2, IGSF11,
WFDC12, DENND2D, SPPL2C, C5orf15, TAS2R19, RBBP9, C11orf91, ABHD15, DNAH2, WRAP53, ARSH, ZNF783, SYCE2, TFAP2C, LAMA1, TMEM217, KDM5A, SATB1, TTC29, GPR162, RNF115, SLC26A8, TNS4, OTOP3, ARRDC5,
GNPDA1, LY6K, ATOSB, CABLES2, WDR6, FEZF1, FKBP11, TFDP2, SCML4, LRRK2, VPS13C, BRCA2, IL1RAP, OR2T2, MYLK2, AKAP13, ADAM33, NUDT10, CYP27B1, CDK2AP1, TNFSF11, RNF141, IGDCC3, C5, TEDC2,
IFFO1, BSPRY, TSPAN32, PYHIN1, CFAP46, SACK1G, B2M, C22orf23, OR7G2, TIMM10B, AHSG, MAN2C1, MICALL1, CFTR, BBS12, NFKBID, TCF19, PDLIM2, NXN, ARMC9, BTBD7, TBXAS1, GPRASP1, TPCN1, ZGPAT,
TARM1, CHN1, OLFML2B, RBMS2, LMBR1, PCDH7, SYT5, TXK, KIF1B, CLPS, NXF3, EIF4E3, NACAD, DDHD1, XCL2, KRCC1, SOX13, POU6F2, CYBC1, KLRB1, ZNF280C, FAM149A, CCL5, ENC1, KBTBD3,
SLC2A14, SPATA20, LINS1, POMT2, CTSA, MTCH1, LIPM, AP1S3, SELE, SIGLEC11, RSPH14, ADD1, TM9SF4, MAML3, HILPDA, RASGEF1C, PRCC, BCL2A1, FYB1, MAMSTR, ADGRG2, TMEM14C, DCD, GIMAP7, INTU,
SLC25A1, TOR2A, OTOR, RAB4B, OAZ1, TIMMDC1, TFR2, MAP3K21, ZNF440, CDK14, CIB2, TRIM56, FLOT2, CNOT12, STPG1, CSGALNACT2, IRX6, ATP23, SDR9C7, ZNF460, GNS, PHF11, WDR13, CCNT2, PRTG,
CHKA, TPK1, PIK3CD, BCAS3, PTPRCAP, C10orf62, SCRG1, CLEC1B, RCOR1, GRIA2, TMEM161B, FAM229A, ZNF292, HACD1, NT5DC2, BAIAP2, CASD1, TNNI2, ICOS, NME8, SDHAF4, H1-3, PMM1, ANAPC7, H3-3B,
FN1, ERMARD, HBEGF, FHL1, FGG, GARRE1, PFKFB1, ECI2, PI4K2B, AKR1B15, C16orf54, FKBP1A, MYCL, CXCL12, URAD, NFX1, CHAMP1, SPATA24, TP53I13, ZC2HC1B, SLC12A7, XYLT2, PAM, BEND7, CD1B,
ARPC5L, WDR47, MAGEB16, MTHFSD, LIPN, SEPTIN11, GATA3, BHMT, GDE1, WDTC1, FAM78A, OR10W1, PBK, SH2D7, CAPN6, CD320, KRABD1, PSPC1, HMGXB4, STK38, FZD5, GJA4, RHOV, DCANP1, ACVR2A,
HRK, GAS1, UGT3A1, TANK, NLRP5, LPXN, TRIQK, SEC62, SSBP2, PPIF, PRKCE, GSDMB, ENTPD6, FBXO28, CHN2, GABBR2, C8orf33, SDCCAG8, ASIC1, SPACA1, LAMC2, RASGEF1A, NLRP4, UQCC6, RFX8,
RDX, SLFNL1, TM2D3, CORO6, SAMHD1, TOX3, RSRP1, BTG3, MYL1, LRRC8E, KLHDC3, H2BC8, TMEM160, RUFY3, DNAH1, HOXB6, USH1G, SEC24A, HPN, EHD2, SFN, TCERG1, SYTL5, SMPDL3A, SIRT4,
CSH2, EHBP1, B4GALT2, LPP, CPT2, SLC15A4, ZSCAN29, AIMP2, HGD, CC2D1A, CRYAA, EIF5A2, TAFA4, NAA11, CACFD1, MT2A, YIF1A, TXNL1, PNPLA1, ZNF250, DSCAML1, MYO5C, MS4A6A, PIN1
